# THRB (thyroid hormone receptor beta)

Organism: Homo sapiens
Source: ChEA3 tissue library, urinary
Content: genes co-expressed with the factor in samples of this tissue

Co-expressed genes (300):
CD46, SLC25A39P1, ELK4, MAPK10, CYCSP4, PATJ, GAREM1, ACSM6, TRAK1, AFF1, USF3, CCSER1, DENND1B, GOLGB1, BLTP1, MAP4K3, AFTPH, NBEAL1, GCSAM, OR7A19P, AC094019.4, RAPH1, RP1-224A6.8, RP1-21O18.3, SESTD1,
AC026348.1, MECOM, BTBD8, CNGA1, MARK2P4, FAM13A, TCAIM, USP53, ATP8B1, SERINC5, PUM2, EFCAB14, NPAS2, WDFY3, RCOR3, SOS1, NAALADL2, MOB3C, CNTN3, CCNG2, RPL17P11, ZNF436, SAMD12, AC112229.1, STAM2,
TET2, SPRED2, MAST4, CLOCK, GGNBP1, AC114812.9, MFSD6, AC091492.2, TRIM2, AAK1, DENND2D, VPS13D, ASH1L, RP11-553D4.2, AC079807.3, RP11-744O11.2, PPARG, SIDT1, ARHGAP32, RPL31P20, LYPD6B, ZNF654, PIK3C2B, IKZF2, RP11-46A10.8,
ENTPD3, CFAP44, MFAP3L, AKAP19, NONOP2, RP11-439E19.6, B4GALT4, CLCN3, AC013410.1, ACP6, FRYL, CYP4Z1, ERBB3, BRAF, KCND3, CNST, KLF3, MAML3, RP11-479F13.1, SETD2, RP11-507K12.1, FNBP1L, PPM1L, UBXN10, NFAT5,
FAT1, RP11-539G18.1, NIPAL1, TOX3, ITSN2, TSPYL6, PPFIBP2, KLHL24, AC023271.1, ZNF737, SGPL1, FAM174B, MAP3K2, TMEM63A, SLC14A1, RASSF6, ARFGEF3, PIK3CB, REL, GCSAML, POF1B, GPD1L, TANC2, RABGAP1L, AHR,
LGALS8, COBLL1, NPAP1, USP34, RPL7L1P10, INO80D, SDR42E1, FHIP1A, ARAP2, MOB1B, EEF1A1P32, DHRS2, LRBA, RP11-384L8.2, ACOX1, DCUN1D1, PRSS48, GCC2, RPL12P20, YBX1P7, ATP11B, GCNT4, TXNIP, SPATA31G1, SEC24B,
CTB-179I1.3, GOLGA4, BMP3, RP11-393I2.2, ADAM10, ST3GAL5, SH3YL1, TBX3, ADAD1P2, PTPN13, ZBED6, PGAP1, FAM110C, PEX13, BMPR2, NCOA1, SLC9A2, SPAG17, SORL1, ASXL2, CAPN13, MAP3K5, TDRD5, GDAP2, SLC9C1,
PRDM2, AC012501.3, GPBP1L1, LYPD6, RP11-330C7.3, MYO3B, FRY, CBLB, BROX, TMPRSS4, ILF2P1, INPP4B, TACR1, CENPUP2, NDUFS5P1, CYP4F12, AGO4, RP11-488L18.4, MTCO3P11, GATA3, RP11-255H23.2, PPP4R3B, CTNND1, MAN1A2, TSGA10,
AC012513.4, NUDT16L2P, LIPH, RP11-44F21.4, GPR52, ADGB, AC069063.2, LNX1, HNRNPA1P68, RP11-332O19.2, TBC1D9, RP11-46A10.6, SYTL4, SLC44A3, ICA1, RC3H1, TMEM154, RP5-879K22.1, HS3ST1, ANKMY1, ZNF160, TMPPE, EPS15, CMYA5, AC124914.3,
RP11-203I2.2, C3orf52, BAZ2B, OXR1, TNFRSF21, SEMA5A, AC026248.1, RP11-17P16.2, KIAA1217, CROT, PLEKHA7, MRPS10P2, GCOM1, LNPEP, WASL, MROH3P, CDH1, ARFGEF1, TBCK, GRAMD1C, PDHA1P1, BRWD1P3, RP11-225N10.3, RP11-289A15.1, ZNF252P,
RP1-102G20.4, VWA8, BTC, AC006461.2, MRTFB, OSBPL2, SMIM14, TC2N, MPPED2, ZNF626, RP11-201O14.1, RP11-115A14.1, TMC7, PCNAP1, ADGRF1, MAML2, ZMYM6, RNPC3, ARL14, FMO5, GRHL2, STK32A, EXOC1, BNIP3P39, GPD2,
AC104058.1, EEF1B2P8, CDC50B, FER1L4, GPR75, IRS1, RNASEL, RP11-274B21.1, DGKH, RP11-320P11.1, ZDHHC23, AC114812.10, FRRS1, RP11-386M24.5, ABHD2, UHMK1, DDI2, PCMTD1, PIK3CA, ZNF808, RBL2, FTH1P24, LPP, FAM117B, DAPP1
